Organism: Drosophila melanogaster
Source: Gene Ontology annotations
Aspect: biological process
Evidence codes: IGI genetic interaction; IMP mutant phenotype

Genes annotated directly (1):
- Rok (Rho kinase): involved in, IGI with dsh PMID:11301004; IGI with fz PMID:11301004; IMP PMID:11301004

Further genes annotated to more specific terms (11):
- CG10376 (uncharacterized protein)
- hep (hemipterous)
- mys (myospheroid)
- RhoGEF4 (Rho guanine nucleotide exchange factor 4)
- RhoGAP68F (Rho GTPase activating protein at 68F)
- Rhp (Rhophilin)
- if (inflated)
- Fhos (Formin homology 2 domain containing)
- CG43658 (uncharacterized protein)
- Abi (Abelson interacting protein)
- CG1674 (uncharacterized protein)

GO term: regulation of actin filament bundle assembly
Any process that modulates the frequency, rate or extent of the assembly of actin filament bundles.
Identifier: GO:0032231
Synonyms: regulation of actin cable assembly
Parent terms: is a regulation of cellular component biogenesis; is a regulation of actin filament organization
Regulates: regulates actin filament bundle assembly
Child terms with annotated genes: negative regulation of actin filament bundle assembly (2); positive regulation of actin filament bundle assembly (8); regulation of stress fiber assembly (10)
